Kinase: PIK3R5 (phosphoinositide-3-kinase regulatory subunit 5)
Species: Homo sapiens
Database: PTMsigDB
Category: kinase substrate sites from in vitro kinase-to-phosphosite screens

Substrates and sites (24):
- ABCF1 (ATP binding cassette subfamily F member 1): S109
- BOD1L1 (biorientation of chromosomes in cell division 1 like 1): S484
- DHX16 (DEAH-box helicase 16): S106
- EIF5B (eukaryotic translation initiation factor 5B): S183; S190; S137
- GPN1 (GPN-loop GTPase 1): S338
- HDAC1 (histone deacetylase 1): S421
- HDAC2 (histone deacetylase 2): S392; S394
- HDGFL2 (HDGF like 2): S397; S399; S370
- HSP90AA1 (heat shock protein 90 alpha family class A member 1): S263
- KRI1 (KRI1 homolog): S171
- LARP1 (La ribonucleoprotein 1, translational regulator): S554
- MCM2 (minichromosome maintenance complex component 2): S139
- MCM3 (minichromosome maintenance complex component 3): S711
- NMD3 (NMD3 ribosome export adaptor): S468
- NUCKS1 (nuclear casein kinase and cyclin dependent kinase substrate 1): S113
- NUCLEOLIN (nucleolin multifunctional protein): S34
- PGRMC1 (progesterone receptor membrane component 1): S57
- PIK3R5 (phosphoinositide-3-kinase regulatory subunit 5): S72; S82; S46
- PPP6R3 (protein phosphatase 6 regulatory subunit 3): S537
- PRRC2C (proline rich coiled-coil 2C): S1248
- RPS27A (ribosomal protein S27a): S20
- RSL1D1 (ribosomal L1 domain containing 1): S361
- SRRM1 (serine and arginine repetitive matrix 1): S872
- ZRANB2 (zinc finger RANBP2-type containing 2): S120; S188
